Organism: Homo sapiens
Source: Harmonizome dataset DepMap CRISPR Gene Dependency
Set type: cell line
Association: gene-cell line associations by sensitivity of cell line to gene knockdown
Measurement: relative cell proliferation

Genes (604):
SLC35B4, SEC11C, L3MBTL2, CCDC138, ADPGK, XPO7, BORCS7, VSIG8, KCNK13, TFR2, MYLIP, INHBC, OPN3, LILRB3, KIF5A, HOXC8, GALNT18, CD44, ZNF493, KCNC2, SMUG1, ACOT2, HOXC11, DCBLD1, RASSF1,
ATXN7L3B, ARHGEF25, EPHB4, VPS26C, GMIP, YLPM1, CNBD2, ASPNAT, SPPL2A, SPG21, MBD3L1, HOXC6, AURKC, GOLPH3, ELMO1, GCNT4, NFE2, COMMD7, GLCCI1, DIPK1B, BORCS6, CCDC88A, UACA, TNFAIP8, GDA,
ITCH, HM13, HOXC4, YBX3, CARD11, LAMP5, ADRA2B, UPF3B, THSD4, HOXC5, GREM2, ZFP62, MYH1, ZNF430, DUS1L, OS9, CARMIL2, ZMYND15, LBX1, CPNE1, PPIP5K2, B3GNT5, IFIT2, PNPLA6, PEAK1,
TM9SF3, LIFR, SERP1, UBE2L6, DDIT3, WFDC10B, IFNA2, USF1, ABCD3, SLC22A14, MAPT, KALRN, TPH2, IL6ST, SLC5A12, ZNF714, ADGRG3, TLE3, CDYL2, CXorf65, DEF8, AFF3, OR6P1, OR9G1, PEAK3,
GSPT2, RALY, CSAD, TGOLN2, COMMD6, ZNF253, BAMBI, NEURL4, EEA1, SLC35D4, SMYD3, MUCL3, SEPTIN6, RAPH1, MPEG1, KL, OR14I1, MTTP, PPIG, GYPE, ASB15, ARHGAP9, KXD1, RTL10, USF2,
TAPBPL, LCA5L, GLI1, CFAP206, FITM2, PGF, DMP1, HERC1, RDH10, KIF12, ZNF16, TNRC6A, EIF2A, WSB2, LRRC70, DNAJC16, VPS35L, CSF1R, SMAD7, ERAP1, ZNF266, PRSS33, SLC10A6, BEAN1, EEIG2,
HOXC10, L3MBTL4, FEM1C, SLC35A2, ANKRD17, TRAM2, PRELID3A, SRC, NCEH1, GGT5, FRMPD1, JPT1, DNAJB11, ZSWIM8, NFE2L2, FMNL1, SUCO, VILL, CDH16, CDH3, TMEM165, SIX1, GGT7, GHR, TM9SF2,
CYP27B1, OR10H1, OR8I2, HUNK, MPDZ, SLC25A24, BTN3A1, MTDH, TMEM184A, LRRC8C, ZFPM2, CPB2, OR2T12, OR5AN1, ARHGEF15, CHP2, XRCC1, FA2H, TRHDE, PHKG2, RGS9, ZNF681, SLC30A10, PPIP5K1, USP44,
DCC, METTL22, PGRMC1, RASSF2, RAB3GAP2, KLHDC3, FREM1, COMMD3, PACC1, CAMK2N1, PHF20, PRSS27, AHSG, STAT3, GBGT1, ATP13A1, GLYAT, RAB21, ACTA2, GIP, ASTN1, TMEM230, GRID2, ERO1B, TNFRSF19,
LAMTOR1, VSTM2L, PIGQ, KIF2A, ZNF578, LMAN1, PHF2, GNMT, RXRA, MRAS, HOXB2, CRACD, FBXO47, OTUB2, ASNSD1, EDAR, SLC33A1, TSPAN31, FN3KRP, DNAAF8, FRAT1, HLA-E, B3GALT1, BEND5, RRBP1,
HOXC13, TGIF2, SUV39H1, RAF1, COMMD2, TMEM252, EGLN2, PHF8, RRAGB, CCDC102A, FAM53C, SH2B1, LGALS12, EPHA3, WASHC3, RHPN2, PRRC2C, OR2T4, MSN, FAM180A, CLU, SLC17A8, PIM3, NPTX2, CCDC22,
OXR1, TAPT1, ZNF777, VRTN, OR13C9, WNT8B, ZSWIM1, ZNF32, MARCHF9, SUOX, ENTHD1, WASHC5, FGD6, LCN15, TPRN, MAPK14, MICAL3, B3GNT2, S100A14, TMEM222, EPN2, SANBR, COG5, WHAMM, TAB3,
DCP2, C1QB, CFAP410, DLGAP2, MAP7D3, SETD3, SLC17A3, TRAM1, DENND1B, FAXDC2, UTS2R, ABCC11, LUC7L2, UNC5CL, RCVRN, LYPD3, HCFC1R1, TECRL, PRDX4, EGLN1, FAM120A, GOLGA5, OR2J3, VPS39, TMEM150C,
FPR2, MGAT1, SPRR4, MYO3B, CCL8, MPZ, ABITRAM, SNX27, CNPY2, ID3, ATG2B, ZNF93, RPS6KB2, NAAA, CYLC2, SSR2, KRT13, TXLNG, KPNA6, RNASEH2B, AMMECR1L, MGST3, CNIH4, THNSL2, DPF3,
PROKR2, AMBN, MEPE, JAK1, GLIPR1L1, STK39, PSRC1, CCDC126, KCNC4, ILRUN, TMEM200C, GFOD2, FIGLA, GDI2, SLC23A2, FNDC8, PSMD5, MOXD1, MTCL2, USP33, CSNK1G3, ASPM, CLEC12A, ADORA1, RCOR1,
ASPSCR1, RPS6KA3, IFNA10, STAP1, CCIN, RNF103, PEX2, SPECC1L, ANKAR, RSPO2, INHBE, GZF1, SPATA22, TCF20, SPRYD3, DNAJC6, CKAP2L, PIGO, ZMYM3, GIPC3, GLCE, OR1A2, TBC1D20, CIMAP1C, ATOSA,
CATSPER1, ZFP28, KRCC1, PTP4A2, TMEM71, SHISA5, PRAMEF2, OR2AG2, HNRNPAB, ACTR3C, WNT8A, BPNT1, BCKDK, CEP295NL, SLFN12L, ARHGAP1, UNC5C, LRRC14, SYT12, CLIP4, EDEM2, KIAA0825, IBTK, ARL8B, MAP10,
EDF1, SLC35F5, FLT1, PTRHD1, ACSL4, KCTD13, TSPYL5, GCC2, PLA2G5, PMM2, TBX10, TRAFD1, SYNCRIP, FBXO22, CST6, NEURL2, PCGF1, MT1H, SLC26A4, IDH1, VAMP7, SEC62, ZC3H6, ACSS3, TGFBI,
SCAND1, NCAM2, TTYH3, OXSR1, ELFN1, GPRIN3, TRIT1, BICDL2, USP1, PDP2, MAPKAPK5, SCAMP2, JUN, ALG8, SMARCAD1, DRGX, SEMA4A, NMI, NT5E, KIF15, AMN, ARHGEF12, TRIM28, HLA-A, MAPK1,
STT3A, PARP8, NABP2, ABCA10, ALG5, RPTN, SNX8, PSG1, RRAD, FAM229A, CXCL13, SSC5D, PABIR1, GCNT1, SAMD4B, TNFSF18, SLC9A2, CD6, MUC15, PEX3, PLCB1, SVOPL, OR6C74, PARD3, CRYBB1,
KDM4A, KLHL42, CALB2, PAGE2, BCAR1, BICD1, RAP1GAP2, PRR15L, TMEM177, SLC12A6, RING1, C19orf33, TMBIM6, DENND2C, VPS29, CDK5RAP1, ZNF865, RBM6, CEP97, PIP4K2C, DIPK1A, RASSF8, VAV1, PPP4R1, VPS36,
BCAP31, TFAP4, CAPN3, GYPC, PARP1, RGS1, PNMA1, SNX14, UBXN1, SCRN2, HMSD, FAM222B, SNX17, TMEM245, ITGB3, COL12A1, KIFAP3, PFKFB3, FBXO34, CANT1, RGS16, CFH, RAB11FIP5, SOX15, HEATR4,
ZNF280B, WDR76, NBEAL2, SERINC3, TAS2R9, NTN3, MYD88, SDCCAG8, MBD6, EEF2K, PPARGC1A, SLC4A10, TRIM43, FNDC7, ZNF44, HSPA1L, ZNF567, WFDC9, APOBEC3B, DYRK4, ZNF727, PTAR1, SLMAP, ITGB7, CCL27,
ZBTB42, CDHR4, USP51, TOR1AIP2, HSPA12A, KIFC2, MICAL2, FOXL2NB, GPAT2, ANO8, DLX4, BLCAP, RANBP10, ZNF410, ETNPPL, CFAP52, MICALL2, BLOC1S1, MUC16, IFNA1, USH2A, PRKCSH, TNNI3K, LRRN4, TOR1A,
RBM27, CSAG1, BHLHE41, LIG1

Gene set: NCIH1792
Lung Adenocarcinoma cell line (Cancer Dependency Map)
Link: https://depmap.org/portal/cell_line/ACH-000496
